Organism: Homo sapiens
Source: miEAA, NPInter mature

microRNAs (5):
hsa-miR-551b-5p, hsa-miR-670-5p, hsa-miR-103a-2-5p, hsa-miR-532-3p, hsa-miR-551a

microRNA set: NONHSAG002238
